Organism: Homo sapiens
Source: Harmonizome dataset CCLE Cell Line Gene Expression Profiles
Set type: cell line
Association: gene-cell line associations by differential expression of gene across cell lines
Measurement: gene expression by microarray

High expression (134):
RGSL1, DELEC1, MRPL17, PYCR1, ATP5F1D, TNNC1, AFAP1-AS1, CHRNA10, MCAT, MRPS2, PGP, MAIP1, ZNF511, ZNF57, TSSK1B, FAM174C, GDPD3, ZFP57, FAM181A-AS1, LOC253573, CATSPER3, DYNC2I2, PITX2, TMEM52B, ATRIP,
LOC284933, KCNJ8, CDH20, VPS18, TRAV17, ALDH1B1, KIR3DL1, TRMU, MTRES1, SLC25A10, ABCB1, CARM1, DCP1A, STIP1, LINC00474, TRA2B, C1QB, ADAM21, CDPF1, NR2C2AP, GAL, TRAPPC4, LHX4, C4BPB, JARID2-AS1,
THRAP3, AUNIP, TNNT2, NOP56, GLS2, TMSB4Y, IGFL2, SMPDL3B, MARCHF10, CRYBG2, ZSCAN12P1, GRPEL1, IFNA1, GGT6, RRM2, KYAT3, ZNF205, HES7, FAM187B, ACAD9, NOP9, CEP78, UBXN8, PIH1D1, ULBP3,
NOL9, PANK4, RABL3, FAM9A, MRPL28, VSNL1, LOC1720, CIRBP-AS1, PCBD1, WDR82, CEP76, EPHA10, CLPP, ERICH5, POLR3K, TAAR1, POLR2L, HELLS, CNTN5, NDUFAB1, NEU4, KCNV1, NUP88, POMGNT2, PTPMT1,
CENPM, SUPT4H1, U2AF2, FAM171B, PRMT1, ASCL2, LOC100506286, C16orf46, MRPL2, ATAD3B, NIF3L1, ASMT, MRPL16, CCDC62, BCL2L12, LOC100129620, BMP4, APBB2, GMPPB, RBM27, LMTK3, OLR1, MC2R, TIPIN, KCNA4,
ABHD11, TSSC4, KLHL34, SLC25A22, PELP1, NAF1, MANF, CCDC124, KIR2DL3

Low expression (67):
FTSJ1, GCM2, PHOX2B, TNKS2, TENT5D, ZNF354C, SYTL3, PLEKHA8P1, EXO5, MRI1, DNAH7, SLC23A3, MTERF1, C19orf18, SEC31A, ZNF45, ZNF512B, HEATR5B, CD101, ZNF614, MSH6, PTPRS, REG1B, ZNF512, ARFGEF2,
ZNF304, FNBP1, SEL1L, ANO6, ASB11, H4C7, LOC284294, LINC01549, DICER1, MGC16275, ZNF75A, SLC39A2, LOC100507194, CNTD1, PTPRZ1, YPEL5, ZNF547, THBS3, EXOC1, HHAT, LOC647323, EP300, PLCXD3, AFAP1L2, SPINT3,
TMEM132B, SKIC3, OR2C1, C15orf40, ADGRL4, LRBA, ZNF134, KCNE4, KLHL4, SLC26A8, MRGPRG-AS1, PHKB, ZNF302, ELOVL5, ZNF548, CARTPT, GRAMD1A

Set: HCT15
